Organism: Mus musculus
Source: miEAA, GO Annotations indirect mature

microRNAs (16):
- mmu-miR-1195
- mmu-miR-1199-5p
- mmu-miR-129-5p
- mmu-miR-1b-5p
- mmu-miR-3082-5p
- mmu-miR-3089-5p
- mmu-miR-466b-3p
- mmu-miR-466c-3p
- mmu-miR-466m-3p
- mmu-miR-466o-3p
- mmu-miR-466p-3p
- mmu-miR-5101
- mmu-miR-5135
- mmu-miR-669b-5p
- mmu-miR-759
- mmu-miR-876-5p

microRNA set: negative regulation of DNA repair (GO:0045738)
